# positive regulation of phosphatidylinositol 3-kinase signaling

Organism: Homo sapiens
Source: miEAA, miRPathDB GO Biological process mature

microRNAs (14):
- hsa-miR-125b-5p
- hsa-miR-145-5p
- hsa-miR-199a-3p
- hsa-miR-126-3p
- hsa-miR-138-5p
- hsa-miR-422a
- hsa-miR-135a-5p
- hsa-miR-200c-3p
- hsa-miR-199a-5p
- hsa-miR-34a-5p
- hsa-miR-221-3p
- hsa-miR-29b-3p
- hsa-miR-125a-5p
- hsa-miR-143-3p
